# Plagl1

Organism: Mus musculus
Source: miEAA, miRTarBase mature

microRNAs (2):
mmu-miR-15a-5p, mmu-miR-190a-5p
